# synaptic vesicle fusion to presynaptic active zone membrane

Organism: Caenorhabditis elegans
Source: Gene Ontology annotations
Aspect: biological process
Evidence codes: IBA biological aspect of ancestor

Fusion of the membrane of a synaptic vesicle with the presynaptic active zone membrane, thereby releasing its cargo neurotransmitters into the synaptic cleft.

Genes annotated directly (3):
- aex-4 (t-SNARE protein aex-4): involved in, IBA
- snap-29 (Soluble NSF attachment protein 29): involved in, IBA
- ric-4 (Synaptosomal-associated protein): involved in, IBA

Identifier: GO:0031629
Synonyms: synaptic vesicle fusion to pre-synaptic membrane; synaptic vesicle fusion to presynaptic membrane
Parent terms: is a synaptic vesicle membrane organization; is a vesicle fusion to plasma membrane; part of synaptic vesicle exocytosis
